# pre-miRNA processing (GO:0031054)

Organism: Caenorhabditis elegans
Source: WormEnrichr library GO Biological Process AutoRIF Predicted zscore
Set type: genes predicted for the term from their co-expression with genes already linked to it

Genes (200):
smc-4 bltp-2 xpo-1 ttc-17 pole-1 btf-1 unc-34 attf-3 ccar-1 isw-1 picd-1 ani-1 sur-2 npp-6 depd-5 aspm-1 swsn-4 tbcd-1 rgr-1 Y71G12B.13 gei-6 sam-10 dog-1 adr-1 pold-1
sin-3 gex-3 unc-71 rbc-2 pqn-87 nhl-2 ten-1 T24B8.7 gon-4 Y53F4B.9 cnk-1 let-418 cmtr-1 sftb-1 hcp-6 smc-3 hcp-1 K10C3.4 tcer-1 apc-1 rod-1 hrpr-1 zfr-1 nfi-1 lin-38
lat-1 evl-14 Y79H2A.3 sdc-3 spt-5 lin-13 rpb-2 magu-1 phf-10 egl-27 Y48G1C.8 chd-7 klp-19 tres-1 srgp-1 capg-1 dhhc-8 spat-3 pqe-1 gcn-2 R10E4.11 let-711 par-4 smgl-2 scc-1
prp-8 mtm-3 sop-3 swsn-7 hrpu-1 lex-1 hpo-11 sas-1 ppm-1.D crml-1 rsa-2 mel-28 sumv-1 him-1 icp-1 npp-10 ztf-20 Y77E11A.7 tbck-1 apr-1 maco-1 bmk-1 atm-1 daf-15 cpsf-1
let-526 lin-36 tim-1 mcd-1 trr-1 dpy-28 C32D5.10 zyg-9 rga-4 C50F2.2 scc-2 cam-1 atl-1 vps-11 par-3 W04A8.6 pqn-20 src-1 apc-17 emb-5 citk-2 spr-5 cnt-2 pis-1 top-3B
hex-3 M03C11.3 D1044.6 let-765 sax-7 vps-50 hira-1 smrd-1 ssl-1 snpc-4 npp-21 smk-1 wnk-1 tam-1 coh-1 rin-1 ints-2 hecd-1 F54B3.1 npp-14 pqn-65 npp-15 vab-1 mel-11 cip-2A
mrck-1 pqn-59 wve-1 rig-4 tmem-131 tsct-2 npp-3 cdh-4 B0511.12 arid-1 tlk-1 mig-38 gsox-1 ecps-1 snrp-200 snf-6 athp-1 taf-1 npp-7 citk-1 ints-1 lin-49 lin-5 let-363 hmp-2
chd-3 tra-2 hsr-9 dgk-4 ama-1 mask-1 cbp-1 top-2 met-2 nmy-2 ubr-5 unc-40 F33E11.3 hmp-1 set-16 taf-6.2 mep-1 rbm-26 plx-1 nefr-1 dock-11 Y50D7A.8 scc-3 vps-15 ubr-4
